siRNA loading onto RISC involved in RNA interference
Mus musculus, miEAA, miRPathDB GO Biological process mature

microRNAs (3):
- mmu-miR-369-3p
- mmu-miR-374b-5p
- mmu-miR-874-3p
